Organism: Homo sapiens
Source: GTRD 20.06
Method: at least one ChIP-seq meta-cluster of the factor in the promoter, -1000 to +100 bp from the transcription start site

Bound genes (1020):
SS18L2, AC002310.2, PSMD4, ATXN2-AS, HTT, ARRDC4, HDAC7, KMT5B, NKD1, TTC9C, NUF2, DFFA, GTPBP8, DIABLO, SLC38A2, GPR160, TRA2A, UBB, C16orf46, MAPDA, MED13L, ZNF775, THEMIS, WDTC1, ENSG00000233792,
HIGD2B, SLAMF6, ENSG00000266969, BORCS7, RFC4, SGTA, KBTBD7, ENSG00000224311, ENSG00000230612, PRKCH, FOXN3, ALG14, TPRG1, ENSG00000274430, ADAR, DPH1, JADE1, CHERP, IVNS1ABP, SLC33A1, COPS4, ENSG00000270761, MIR638, STAT2, WASL,
TVP23B, ATF5, CELF2, AC090922.1, TDRD3, THAP1, CSPP1, FAT1, ENSG00000233672, LTA4H, CDCA3, RHOH, GALNT6, MFSD2A, UBQLN1, INO80C, MBD1, C9orf72, PTPN6, NUP37, NREP, LOC105371773, C19orf47, AL121845.4, RO60,
WASL-DT, ENSG00000280304, AP5M1, RCE1, LOC101926907, FBXL19, LTN1, AC090115.1, MAD2L1BP, ETS1-AS1, PTPRC, MPP1, C10orf143, ZNF408, RNU5D-1, HLTF, AL118558.3, ITK, FOS, HEG1, PSME3, RPL29, IER2, TBPL1, IRX5,
ATP5MC1, LAT, NFIA, ITGB2, COX7A2, GFM1, AC012313.9, KDM3A, CHMP7, SMAP1, TSPAN3, TRIP11, MAX, ENSG00000206828, DAGLA, AC005696.1, CSKMT, DGLUCY, SUPT5H, NRAS, HNRNPA1P49, ATAD3A, NUP214, ITPRIP, ANKRD24,
BTD, GOLT1B, STAG3L3, AAAS, KIZ, MED27, MIR5695, WDR87, TAOK2, SNHG16, CNIH1, ESCO2, TRBV13, PGM1, TFB1M, ENSG00000267001, LINC00426, LEF1-AS1, SETP11, RFWD3, ABCF2, AC015802.4, RNASEK, GNA15-DT, SLC39A3,
SCAF11, ACTR1B, AP2S1, OGFR, AC016027.1, ENSG00000215067, GSPT1, DDX23, AC011747.2, AC126768.1, ZNF37A, RPL18, ARL2-SNX15, MAD1L1, TCTN1, TMEM115, PNN, VIM, DFFB, RPLP0, MDH1, ITPKB-IT1, NIPA2, ZFTRAF1, BRD3OS,
GUSB, MECR, AC135782.3, LARS2, RNF125, PEX26, ENSG00000237263, ATG13, ADAM10, USP22, DTX1, ZNF175, CLUH, RLIM, PDS5A, WDR53, EIF2A, NUCB2, Z97198.1, RNF44, PSMD1, SPAG5, CENPE, DZANK1, ENSG00000230138,
TMED1, B3GALNT2, HACL1, ATAD5, TXNL4B, ZC3H18, MIR3613, ARHGAP1, NDUFS3, ATP5F1D, ARAP2-AS1, THAP12, ST3GAL2, ENSG00000257921, KANSL1-AS1, S100PBP, XRCC5, ATG101, ENSG00000270316, KIAA0232, PKP4, CRK, ENSG00000255432, ENSG00000240535, ECD,
SLC25A12, CRPPA-AS1, IARS2, LOC107985213, GVQW3, CCDC12, ENSG00000224093, YARS1, MX2, SLC27A5, SIPA1L3, GORAB-AS1, TXNDC15, CD1C, SMAD3, PHF23, BZW2, LCMT2, RNF227, AC013394.1, PXN-AS1, PLOD3, IPO9-AS1, ENSG00000223745, ZC3H14,
ENSG00000112541, MTFR2, ENSG00000277108, TRMO, MFSD1, ZNF414, PAK1, EPCIP-AS1, TMEM208, CCDC88C, RN7SKP192, ARRDC2, CFDP1, ENSG00000259424, STIM1, IRF2BP2, FDX2, TNFAIP1, TMX1, GNB2, CCDC69, ANKRD26, CDK5RAP1, SMURF2, TMEM222,
LMAN2, HHIP, MCM10, LINC02643, TBL1X, SLC26A2, BCL9, STAU2, RETREG2, TATDN3, PPP2R2A, ERP44, APH1A, SCRIB, TADA3, RBM39, AAMDC, ACAP1, DDB1, PDHA1, ARFGAP2, AL137856.1, CDC42SE2, ENSG00000267140, ZFP14,
RNF121, CTNNB1, INTS7, CACNA2D4, CLTC, EIF4A2, CCDC15, NCAPH2, TIGD5, LCMT1-AS1, XNDC1N, ZNF569, ENSG00000231471, LMF2, GOLM2, SPON2, IL9R, GPSM2, WDR73, PRPSAP1, SNHG29, CSE1L-DT, BUB3, PARN, AC018653.3,
EXOC5, FBXO45, ENSG00000272888, UBA52, GMCL1, NONO, CAPN15, PALD1, TKFC, CDYL, ENSG00000270024, ARPC4-TTLL3, SSBP2, HBS1L, KMT2A, BCKDHA, ZFAND2A-DT, AC006449.6, RECQL, RNU6-92P, PRR7, ENSG00000256073, UBXN4, LINC01409, PIAS1,
ZYG11B, PMS2CL, ENSG00000275294, AC010325.2, PICALM, ZNHIT1, TRAPPC8, FRG1, SPPL3, CCT8, RCOR3, LOC124900246, TRAF3IP2-AS1, SIRT6, TBL1XR1, MYORG, CHMP4B, ASPSCR1, PPP3CC, SEPTIN9, ZNF611, LOC101928994, ANKMY2, CSE1L, MTERF4,
ENSG00000260479, CEP89, TFAP4, BECN1, IRF2, SERF2, AKAP3, PCLAF, ENSG00000276784, HDGF, DIPK1A, DTL, SPIDR, GATAD2B, WASHC4, MAP2K2, TSEN2, ACTR1A, RB1CC1, GATB, ORC2, AL139246.5, GOT2, PTDSS2, MRPL24,
ENSG00000213160, TCEA1, DRC3, NICN1, ST3GAL1, ARV1, INO80, SAAL1, ENSG00000177337, JMJD8, TTC17, ZNF688, CD2AP, TRIM13, TSPAN5, WDR1, ELMOD3, ENSG00000244490, RPS6KB1, FAR1, XYLT1, MRPS31, ITGA4, CTU1, REV3L,
ASTE1, ELOC, WDPCP, WASHC2FP, SNORA57, MRPS31P5, MRGBP, PPP1R16B, ODAD1, AC105137.2, WDR74, ZFAND2A, RPS16, EEF1D, ENSG00000283189, RGL4, TSC1, TSSC4, MEPCE, INCENP, TLE6, HARBI1, IGF1R, INKA1, GPBP1,
RPL32, JUN, CXCR3, DIAPH3, ENSG00000255254, FBXW11, EPM2AIP1, MRPS16, RNU6-1, JPH1, AC007036.3, MAEA, H2BC4, ZNF570, PARPBP, CEP19, SERP1, KBTBD4, RLF, PAXBP1, LINC01366, PPP1R12C, SLC38A2-AS1, EIF2B2, CALM1,
ENSG00000279430, TNFRSF14, UBQLN1-AS1, CEP192, DNM2, GFI1B, TIMM21, CDC6, KIAA1143, NDUFA9, MALAT1, FDPS, LIN37, FAHD1, SYCE2, PMS2P3, NFKBIA, H2AC6, EIF4G3, DMWD, AC034102.3, DCAKD, ARNT, COPS5, NFATC1,
PIGX, NAXE, IQGAP2, KEAP1, PRSS27, TRIM33, DBF4, EPN2-AS1, VPS45, PWP1, STAP2, PCGF3-AS1, Metazoa_SRP, ENSG00000258476, DNAJB4, MIR548AW, ISY1, FNTB, AC103952.1, GRAP2, CNPY3, ENSG00000215483, ENSG00000273269, GIPC2, SUPT4H1,
HDLBP, RETSAT, KIAA0319L, CRBN, MPND, VPS13B-DT, ENSG00000273004, TMEM70, PPP1R15B, RPL17P41, URB1, VGLL4, POLD1, AC137630.3, EXOSC9, COX5B, CDK6, MEF2D, BBIP1, PLD3, DHX38, MYOM2, ZNF484, ARSG, ADAMTS17,
ACTN1, ENSG00000167807, HSDL2, CERS5, ZW10, ZNF37BP, ENSG00000188002, RBL1, LCMT1, OTUD5, USP8, TRIM27, CASC11, GPANK1, RNF216P1, PHC3, IARS1, MFAP1, AL358933.1, EFCAB14, IGLL1, SCAF1, SMPD3, PIKFYVE, ENSG00000198948,
APBB1, IFT20, STAT1, SMOC1, RTEL1-TNFRSF6B, NMT1, RFX2, CACNB3, SPOUT1, ERV3-1, RPL32P3, ZNF641, RPLP2P4, RTEL1, DHDDS, UBE2I, ARHGAP15, FBXL18, FIS1, ENSG00000229386, TCF4, PRDM1, LDC1P, NEK11, TMEM123,
FZR1, GDAP1, CDKAL1, CSNK2B, AKAP13, ENSG00000228327, SOX6, LINC00869, SLC25A40, RPL21, JARID2, UBP1, CLSTN3, RPGRIP1L, SLA, ENSG00000227540, P2RY8, NAT14, ALDH1A2, MIR223HG, PRRC2A, WASHC2C, FERRY3, B3GAT1, PDK2,
PANK2, ZNF581, BBS1, LZTFL1, AP2B1, KIFC2, ENSG00000251301, GINS1, TRAFD1, TOP1MT, PPFIBP2, ATP5MJ, MED6, COX7A2L, ENSG00000281760, VPREB1, PAAF1, ZNF714, MIR22HG, NOSIP, SHOC2, TBC1D10A, MYO1G, FBXO15, ENSG00000250299,
LRRC24, FTO, ATP2C1, CBR4, RAD51AP1, ENSG00000220804, CHCHD3, ENSG00000263020, HNRNPUL2, LAMP1, STMN3, LOC105370777, ARHGAP4, TRBV27, TPR, ZNF586, MCM3, UACA, CCDC174, MIX23, FRG1-DT, FXYD2, VPS72, ENSG00000245059, MTIF3,
MBD6, MZT2B, H4C13, ADAT3, JPX, UGCG, AD000671.3, MAPKAPK3, SLC25A53, SNX16, MRPL11, FAM149B1, FLAD1, SCAMP4, SEC31A, ENSG00000260641, ENSG00000152926, VPS13B, AC011257.1, PLEKHH3, VTA1, CNEP1R1, HADH, HNRNPR, HNRNPUL2-BSCL2,
AHI1, RPL26P29, GM2A, IMPDH2, MADCAM1, SPHK2, TTLL4, METTL1, ZCCHC8, RPSAP74, SEPTIN2, ASXL1, NCDN, LOC101929698, SNORD49A, AMBRA1, REXO4, TMEM18-DT, RAB40C, RGS5, TAB1, RSBN1, ZNF148, DR1, ATXN2,
POLD3, IRF2-DT, ARPC4, ENSG00000260992, PHB1, SH3TC1, TRIP4, GATAD2A, BOD1, RNU5E-6P, AC016257.1, MTIF2, TOP2A, ZNF286A, KCTD9, CTSG, PFAS, OGG1, PEX7, RPS26, LINC03100, TMEM94, C11orf98, ENSG00000133961, RIMOC1,
GPHN, CCDC106, ARHGAP45, STK17B, DHRS4L2, ZNF773, ZBED4, VPS13C, ENSG00000214145, ILF3, YPEL5, ENSG00000260565, FAM162A, ENSG00000261067, S100Z, ERVK3-1, AL020996.1, ENSG00000202360, CCDC66, CLIC4, SLC25A15, PLA2G6, MTPAP, RNU6ATAC, TMEM18,
HAGH, DENND1B, TMPO, EEF1A1P24, MLH1, UNC79, BTBD7, XPO1, COA4, E2F7, ENSG00000255518, PIK3R1, GBA1, ENSG00000228007, DDX4, C19orf44, ENSG00000237139, DLC1, MIR1205, C2orf92, POLR3F, SMPD4, ADPRHL1, EXOSC5, SKA1,
LIPT2, BAG3, CTDP1, DRG2, CALR3, MIR4437, RAB7A, COA1, SFR1, REPIN1, GTPBP3, C8orf44, AL138899.1, CNPPD1, IPO9, SART3, CALCOCO1, NT5E, ENSG00000254791, SPRYD4, AC008764.6, AC068473.5, AC126768.2, AC112907.1, AC012501.2,
ZNF76, ZCCHC2, GET1, USP48, CDC25B, ZNF74, GTF3C5, RARA, PRKCI, CALM2, VCPIP1, CSTPP1, ZSCAN16-AS1, PNISR, JARID2-AS1, ILF3-DT, FAM168B, MRPL53, MIR6781, SLC35G1, PKM, TTC13, CPAP, CDCA2, DBF4B,
UBALD2, ENSG00000277142, B4GALT1, HUS1, C6orf89, UCHL5, APOLD1, COG2, PA2G4, IFT56, ACAD9, AC007100.1, FBXO31, SCYL3, HIKESHI, STX6, CARF, TBCD, ISCU, PI16, ENSG00000251445, ZNF341-AS1, TRAPPC10, NSL1, CCDC171,
RPS15, NOL6, KCNN2, NEIL3, SH3GL3, CCDC28B, AC068205.2, BRD10, ENSG00000272916, MOB3A, RPPH1, MSL1, AC009163.7, KIF15, MAP1LC3B, ENSG00000269181, RSF1, TTLL9, RTTN, CEP104, ZNF416, IDH1, INVS, RFC2, AHCTF1,
KRI1, NR1D1, TOM1L2, FUBP1, OR10T2, AL358790.1, SAXO6, MTFR1L, PGK1, USP14, UQCC1, TRBV8-1, ATP6V1D, LOC105376350, EEF1AKMT3, AC090844.2, CABIN1, PLEKHG2, CD226, INTS3, ENSG00000255104, EIF2S1, TUBD1, BBS4, PRR5L,
CSTF2T, VRK1, RNASEK-C17orf49, DDIT3, NDE1, INTS4, C19orf38, LDLRAD4, SLC35B3, KHDC4, ENSG00000225632, AC145285.6, IGHV3-64, SLC44A1, PUM2, RSL24D1, DPP9, GCDH, ENSG00000229539, LOC124906209, LNPEP, FAAP24, PRRG2, LOC105374971, MTPN,
ANKRD28, INTS1, ZNF3, RPA1, SFT2D3, ZNF580, POMT1, CDC16, METTL21A, VPS53, ISY1-RAB43, RNU5E-4P, CFTR, CDKN2D, AP000769.2, PTPN18, SUPT3H, ATP11A, RNF215, ARHGEF7, LOC127814295, NIPA1, FBXL9P, LIPT2-AS1, ORMDL3,
NDST2, LINC01278, ODR4, ITGA5, SPATA24, CAMK1D, GID4, ATPAF2, TMEM123-DT, TMPOP2, ENSG00000259003, EGR3, LINC00602, XIAP, ARL2, KLF6, SEMA7A, DGKA, ENSG00000258511, VAV1, HIBCH, AHCYL2, ENSG00000271538, TADA1, ZNF25-DT,
GARNL3, YTHDF2, ICAM2, CEP131, C11orf58, MIR4736, ATXN2L, ALKBH7, KANSL1, RAF1, MDC1, PHF1, PARP2, LOC124903436, NSUN6, KHSRP, AC127002.2, AC106871.1, DHRS4-AS1, CCDC148

Factor: ARID5B (AT-rich interaction domain 5B)
